ZNF385C (Homo sapiens): relations recorded in curated interaction databases

ZNF385C interacts with BAG1 (BioGRID) [PMID 33961781]; BOLL (IntAct/BioGRID) [PMID 25416956, 32296183, 32814053]; C1QBP (BioGRID) [PMID 33961781]; CRYGD (BioGRID) [PMID 33961781]; EIF2B1 (BioGRID) [PMID 33961781]; GTF3C2 (BioGRID) [PMID 33961781]; HNRNPK (IntAct/BioGRID) [PMID 25416956, 29892012]; LBR (BioGRID) [PMID 33961781]; LUC7L (BioGRID) [PMID 33961781]; NME7 (BioGRID) [PMID 33961781]; PHF10 (BioGRID) [PMID 33961781]; PRR20A (BioGRID) [PMID 32296183]; PRR20B (BioGRID) [PMID 32296183]; PRR20C (BioGRID) [PMID 32296183]; PRR20D (IntAct/BioGRID) [PMID 32296183]; PRR20E (BioGRID) [PMID 32296183]; PSMA3 (IntAct/BioGRID) [PMID 21516116, 25416956]; RBM47 (IntAct/BioGRID) [PMID 32296183]; RBMY1F (IntAct/BioGRID) [PMID 25416956]; RBMY1J (IntAct/BioGRID) [PMID 25416956]; RBPMS (IntAct/BioGRID) [PMID 25416956]; RBPMS2 (IntAct/BioGRID) [PMID 32296183]; SPAG5 (IntAct/BioGRID) [PMID 21516116]; SRSF11 (IntAct/BioGRID) [PMID 32296183]; THAP1 (IntAct/BioGRID) [PMID 21516116, 25416956, 32296183].
ZNF385C interacts with TIMM13 (BioGRID) [PMID 33961781]; TIMM8B (BioGRID) [PMID 33961781]; TUBG1 (BioGRID) [PMID 33961781]; TUBGCP6 (BioGRID) [PMID 33961781]; VANGL1 (BioGRID) [PMID 33961781]; ZMYM4 (BioGRID) [PMID 33961781]; ZNF579 (BioGRID) [PMID 33961781]; ZNF638 (BioGRID) [PMID 33961781].